# chaperone cofactor-dependent protein refolding

Organism: Homo sapiens
Source: Harmonizome dataset GO Biological Process Annotations 2023
Set type: biological process
Association: gene-biological process associations from curated gene annotations
Measurement: association by literature curation

The process of assisting in the correct posttranslational noncovalent assembly of proteins, which is dependent on additional protein cofactors. This process occurs over one or several cycles of nucleotide hydrolysis-dependent binding and release. (Gene Ontology, GO_0051085)

Genes (28):
- BAG1 (BAG cochaperone 1)
- DNAJB1 (DnaJ heat shock protein family (Hsp40) member B1)
- DNAJB12 (DnaJ heat shock protein family (Hsp40) member B12)
- DNAJB13 (DnaJ heat shock protein family (Hsp40) member B13)
- DNAJB14 (DnaJ heat shock protein family (Hsp40) member B14)
- DNAJB4 (DnaJ heat shock protein family (Hsp40) member B4)
- DNAJB5 (DnaJ heat shock protein family (Hsp40) member B5)
- DNAJC18 (DnaJ heat shock protein family (Hsp40) member C18)
- DNAJC7 (DnaJ heat shock protein family (Hsp40) member C7)
- ERO1A (endoplasmic reticulum oxidoreductase 1 alpha)
- GAK (cyclin G associated kinase)
- HSPA13 (heat shock protein family A (Hsp70) member 13)
- HSPA14 (heat shock protein family A (Hsp70) member 14)
- HSPA1A (heat shock protein family A (Hsp70) member 1A)
- HSPA1B (heat shock protein family A (Hsp70) member 1B)
- HSPA1L (heat shock protein family A (Hsp70) member 1 like)
- HSPA2 (heat shock protein family A (Hsp70) member 2)
- HSPA5 (heat shock protein family A (Hsp70) member 5)
- HSPA6 (heat shock protein family A (Hsp70) member 6)
- HSPA7 (heat shock protein family A (Hsp70) member 7 (pseudogene))
- HSPA8 (heat shock protein family A (Hsp70) member 8)
- HSPA9 (heat shock protein family A (Hsp70) member 9)
- HSPE1 (heat shock protein family E (Hsp10) member 1)
- PTGES3 (prostaglandin E synthase 3)
- SDF2 (stromal cell derived factor 2)
- SDF2L1 (stromal cell derived factor 2 like 1)
- ST13 (ST13 Hsp70 interacting protein)
- ST13P5 (ST13, Hsp70 interacting protein pseudogene 5)

Link: http://amigo.geneontology.org/amigo/term/GO_0051085
